Organism: Homo sapiens
Source: Harmonizome dataset Pathway Commons Protein-Protein Interactions
Set type: interacting protein
Association: protein-protein associations from low-throughput or high-throughput protein-protein interaction data
Measurement: association by data aggregation

Genes (2):
- E2F1 (E2F transcription factor 1)
- SIX1 (SIX homeobox 1)

Set: EYA4
EYA transcriptional coactivator and phosphatase 4. This gene encodes a member of the eyes absent (EYA) family of proteins. The encoded protein may act as a transcriptional activator through its protein phosphatase activity, and it may be important for eye development, and for continued function of the mature organ of Corti. Mutations in this gene are associated with postlingual, progressive, autosomal dominant hearing loss at the deafness, autosomal dominant non-syndromic sensorineural 10 locus. The encoded protein is also a putative oncogene that mediates DNA repair, apoptosis, and innate immunity following DNA damage, cellular damage, and viral attack. Defects in this gene are also associated with dilated cardiomyopathy 1J. Alternative splicing results in multiple transcript variants encoding distinct isoforms. [provided by RefSeq, Jul 2014] (NCBI Entrez Gene Database, 2070)
Link: http://www.ncbi.nlm.nih.gov/gene/2070
